CTCF
Homo sapiens, miEAA, miRTarBase mature

microRNAs (15):
- hsa-miR-1322
- hsa-miR-192-5p
- hsa-miR-221-3p
- hsa-miR-215-5p
- hsa-miR-1229-3p
- hsa-miR-3662
- hsa-miR-567
- hsa-miR-8088
- hsa-miR-6740-5p
- hsa-miR-24-3p
- hsa-miR-4307
- hsa-miR-3140-3p
- hsa-miR-615-3p
- hsa-miR-4798-5p
- hsa-let-7b-5p
